# MSH3-related attenuated familial adenomatous polyposis ORPHA:480536

Organism: Homo sapiens
Source: Enrichr library Orphanet Augmented 2021
Set type: genes associated with a disease
Resource: http://www.orphadata.org/

Genes (101):
AFG1L, AFG2A, AGGF1, ALG10, ALMS1, ANKRD26, ANKRD36C, AP3B1, AQR, ARID2, ASCC3, ATR, ATRX, BDP1, BIRC6, CAPN7, CASP8AP2, CCDC138, CCDC171, CDC73, CEP128, CEP162, CEP192, CEP290, CEP295,
CEP350, CEP57L1, CEP83, CHD1, CHD9, CSNK1G3, CSPP1, DHX29, DMXL1, EEA1, ERCC4, ERCC6L2, ERCC8, FANCM, IPO11, KIAA0586, KIF20B, LTN1, MAN1A2, MGA, MPHOSPH9, MRE11, MSH3, MTREX, N4BP2,
NAA15, NAA35, NEK1, PARG, PARGP1, PBRM1, PHF3, PHIP, PIBF1, PIK3C2A, PMS1, PMS2, RAB3GAP2, RAD50, RANBP2, RB1CC1, RBM41, RFC1, RIF1, SHPRH, SKIC3, SMARCAD1, SMC3, SMC6, SPICE1,
SRFBP1, TAF1B, TAF2, TAS2R30, TOGARAM1, TRIP11, TRPM7, TTC21B, UBE3A, UBR1, ULK4, USP37, USP45, UTP20, VPS13A, WDR36, WRN, ZBED6, ZFX, ZNF460, ZNF484, ZNF573, ZNF644, ZNF678, ZRANB3,
ZZZ3
